liver cancer
Homo sapiens, Harmonizome dataset GWASdb SNP-Disease Associations

A gastrointestinal system cancer that is located_in the liver. (Human Disease Ontology, DOID_3571)

Link: http://jjwanglab.org/gwasdb/gwasdb2/gwasdb2/go_trait/DOID:3571
Set type: disease
Association: gene-disease associations by manual GWAS curation
Measurement: genetic association by data aggregation from genome-wide association and other genetic association studies

Genes (47):
- FUT6 (fucosyltransferase 6)
- FUT2 (fucosyltransferase 2 (H blood group))
- ABO (ABO, alpha 1-3-N-acetylgalactosaminyltransferase and alpha 1-3-galactosyltransferase)
- HLA-DPA1 (major histocompatibility complex, class II, DP alpha 1)
- HLA-DPB1 (major histocompatibility complex, class II, DP beta 1)
- FUT3 (fucosyltransferase 3 (Lewis blood group))
- HLA-DQB2 (major histocompatibility complex, class II, DQ beta 2)
- FAM3B (FAM3 metabolism regulating signaling molecule B)
- RASIP1 (Ras interacting protein 1)
- KIF1B (kinesin family member 1B)
- AFP (alpha fetoprotein)
- C2 (complement C2)
- PPIP5K1 (diphosphoinositol pentakisphosphate kinase 1)
- DBP (D-box binding PAR bZIP transcription factor)
- FUT2BP (fucosyltransferase 2B, pseudogene)
- HLA-DQB1 (major histocompatibility complex, class II, DQ beta 1)
- DEPDC5 (DEP domain containing 5, GATOR1 subcomplex subunit)
- MICA (MHC class I polypeptide-related sequence A)
- FUT1 (fucosyltransferase 1 (H blood group))
- RPL18 (ribosomal protein L18)
- SULT2B1 (sulfotransferase family 2B member 1)
- B3GNT3 (UDP-GlcNAc:betaGal beta-1,3-N-acetylglucosaminyltransferase 3)
- STAT4 (signal transducer and activator of transcription 4)
- ABTB2 (ankyrin repeat and BTB domain containing 2)
- GRIK1 (glutamate ionotropic receptor kainate type subunit 1)
- GRIN2A (glutamate ionotropic receptor NMDA type subunit 2A)
- MAP1A (microtubule associated protein 1A)
- CA11 (carbonic anhydrase 11 (inactive))
- CHST11 (carbohydrate sulfotransferase 11)
- TP53BP1 (tumor protein p53 binding protein 1)
- HLA-DQA1 (major histocompatibility complex, class II, DQ alpha 1)
- MTMR6 (myotubularin related protein 6)
- LRP1B (LDL receptor related protein 1B)
- EFCAB11 (EF-hand calcium binding domain 11)
- CHD6 (chromodomain helicase DNA binding protein 6)
- BACH2 (BACH transcriptional regulator 2)
- CD163L1 (CD163 molecule like 1)
- SYNJ2BP (synaptojanin 2 binding protein)
- PC (pyruvate carboxylase)
- THSD7A (thrombospondin type 1 domain containing 7A)
- PODXL (podocalyxin like)
- ADCY10 (adenylate cyclase 10)
- CASC15 (cancer susceptibility 15)
- LINC01621 (long independently transcribed non-coding RNA 1621)
- AJAP1 (adherens junctions associated protein 1)
- ZHX2 (zinc fingers and homeoboxes 2)
- TMTC1 (transmembrane O-mannosyltransferase targeting cadherins 1)
